Organism: Homo sapiens
Source: Harmonizome dataset TargetScan Predicted Conserved microRNA Targets
Set type: microRNA
Association: target gene-microRNA associations predicted using conserved miRNA seed sequences
Measurement: association by computational motif search

Genes (110):
- STYX (serine/threonine/tyrosine interacting protein)
- KDM4C (lysine demethylase 4C)
- CCNA2 (cyclin A2)
- SFRP1 (secreted frizzled related protein 1)
- CTTNBP2NL (CTTNBP2 N-terminal like)
- HOXB9 (homeobox B9)
- TAOK3 (TAO kinase 3)
- ZFP82 (ZFP82 zinc finger protein)
- TCF3 (transcription factor 3)
- RGS2 (regulator of G protein signaling 2)
- ZBTB43 (zinc finger and BTB domain containing 43)
- TET1 (tet methylcytosine dioxygenase 1)
- JPH3 (junctophilin 3)
- ST6GAL2 (ST6 beta-galactoside alpha-2,6-sialyltransferase 2)
- CTNNB1 (catenin beta 1)
- EML6 (EMAP like 6)
- PHIP (PHIP subunit of CUL4-Ring ligase complex)
- CAPN3 (calpain 3)
- C9orf152 (chromosome 9 open reading frame 152)
- INTS6 (integrator complex subunit 6)
- LIN28B (lin-28 RNA binding posttranscriptional regulator B)
- NCOR1 (nuclear receptor corepressor 1)
- TNRC6B (trinucleotide repeat containing adaptor 6B)
- GJA3 (gap junction protein alpha 3)
- FSTL4 (follistatin like 4)
- RALGAPB (Ral GTPase activating protein non-catalytic subunit beta)
- TEAD1 (TEA domain transcription factor 1)
- SOX21 (SRY-box transcription factor 21)
- CDC42BPA (CDC42 binding protein kinase alpha)
- SLAIN2 (SLAIN family member 2)
- RCAN2 (regulator of calcineurin 2)
- CCDC178 (coiled-coil domain containing 178)
- EPB41L1 (erythrocyte membrane protein band 4.1 like 1)
- SOCS3 (suppressor of cytokine signaling 3)
- CLEC12B (C-type lectin domain family 12 member B)
- GIPC2 (GIPC PDZ domain containing family member 2)
- SEM1 (SEM1 26S proteasome subunit)
- CASZ1 (castor zinc finger 1)
- JPH1 (junctophilin 1)
- PHKA1 (phosphorylase kinase regulatory subunit alpha 1)
- SOX6 (SRY-box transcription factor 6)
- JDP2 (Jun dimerization protein 2)
- ZPBP2 (zona pellucida binding protein 2)
- EIF4G1 (eukaryotic translation initiation factor 4 gamma 1)
- MID2 (midline 2)
- MEGF11 (multiple EGF like domains 11)
- BET1 (Bet1 golgi vesicular membrane trafficking protein)
- TMEM35A (transmembrane protein 35A)
- SRGAP2 (SLIT-ROBO Rho GTPase activating protein 2)
- DNM3 (dynamin 3)
- IDE (insulin degrading enzyme)
- LARP1 (La ribonucleoprotein 1, translational regulator)
- ZBED4 (zinc finger BED-type containing 4)
- CREBBP (CREB binding lysine acetyltransferase)
- H3-3B (H3.3 histone B)
- TBC1D4 (TBC1 domain family member 4)
- GAREM1 (GRB2 associated regulator of MAPK1 subtype 1)
- SOX5 (SRY-box transcription factor 5)
- CHRD (chordin)
- GLCCI1 (glucocorticoid induced 1)
- LIN28A (lin-28 RNA binding posttranscriptional regulator A)
- FOXK2 (forkhead box K2)
- LRRFIP2 (LRR binding FLII interacting protein 2)
- LINGO1 (leucine rich repeat and Ig domain containing 1)
- STC2 (stanniocalcin 2)
- SNX6 (sorting nexin 6)
- HS2ST1 (heparan sulfate 2-O-sulfotransferase 1)
- PPP2R2A (protein phosphatase 2 regulatory subunit Balpha)
- DIXDC1 (DIX domain containing 1)
- USP37 (ubiquitin specific peptidase 37)
- PIGR (polymeric immunoglobulin receptor)
- DCAF5 (DDB1 and CUL4 associated factor 5)
- CHRNB2 (cholinergic receptor nicotinic beta 2 subunit)
- SHANK3 (SH3 and multiple ankyrin repeat domains 3)
- ADAMTS14 (ADAM metallopeptidase with thrombospondin type 1 motif 14)
- LMAN1 (lectin, mannose binding 1)
- GDNF (glial cell derived neurotrophic factor)
- PPFIA3 (PPFI scaffold protein A3)
- PATJ (PATJ crumbs cell polarity complex component)
- GABBR2 (gamma-aminobutyric acid type B receptor subunit 2)
- MAP3K9 (mitogen-activated protein kinase kinase kinase 9)
- NEXMIF (neurite extension and migration factor)
- TGFB2 (transforming growth factor beta 2)
- ARFIP2 (ARF interacting protein 2)
- KPNA4 (karyopherin subunit alpha 4)
- NFATC2IP (nuclear factor of activated T cells 2 interacting protein)
- TRA2B (transformer 2 beta homolog)
- SETD7 (SET domain containing 7, histone lysine methyltransferase)
- BNC2 (basonuclin zinc finger protein 2)
- STX16 (syntaxin 16)
- MED1 (mediator complex subunit 1)
- GRIA4 (glutamate ionotropic receptor AMPA type subunit 4)
- SYNGR2 (synaptogyrin 2)
- IGDCC4 (immunoglobulin superfamily DCC subclass member 4)
- ASB13 (ankyrin repeat and SOCS box containing 13)
- ST6GALNAC6 (ST6 N-acetylgalactosaminide alpha-2,6-sialyltransferase 6)
- IGF1 (insulin like growth factor 1)
- LSAMP (limbic system associated membrane protein)
- STAT2 (signal transducer and activator of transcription 2)
- LMO4 (LIM domain only 4)
- XIAP (X-linked inhibitor of apoptosis)
- ATXN7L3 (ataxin 7 like 3)
- SEPTIN3 (septin 3)
- IGF1R (insulin like growth factor 1 receptor)
- ARHGEF7 (Rho guanine nucleotide exchange factor 7)
- CTSC (cathepsin C)
- LPP (LIM domain containing preferred translocation partner in lipoma)
- TMOD2 (tropomodulin 2)
- RSBN1 (round spermatid basic protein 1)
- NFAT5 (nuclear factor of activated T cells 5)

Gene list: hsa-miR-4765
Link: http://www.targetscan.org/cgi-bin/targetscan/vert_70/targetscan.cgi?mirg=hsa-miR-4765
